Organism: Danio rerio
Source: Alliance of Genome Resources disease annotations
Evidence codes: IEA electronic annotation

Associated genes (2):
- nnt (nicotinamide nucleotide transhydrogenase): implicated via orthology, IEA based on NNT (Hsa)
- nnt2 (nicotinamide nucleotide transhydrogenase 2): implicated via orthology, IEA based on NNT (Hsa)

Disease: glucocorticoid deficiency 4 with or without mineralocorticoid deficiency
A familial glucocorticoid deficiency that has material basis in homozygous or compound heterozygous mutation in the NNT gene on chromosome 5p12.
Identifier: DOID:0061243
Synonyms: GCCD4; Glucocorticoid Deficiency 4
Parent terms: is a autosomal recessive disease; is a familial glucocorticoid deficiency; is a Adrenal Insufficiency
